# mannosidase activity

Organism: Macaca mulatta
Source: Gene Ontology annotations
Aspect: molecular function
Evidence codes: IEA electronic annotation

Catalysis of the hydrolysis of mannosyl compounds, substances containing a group derived from a cyclic form of mannose or a mannose derivative.

Genes annotated directly (3):
- MAN2A1 (mannosidase alpha class 2A member 1): enables, IEA
- MAN2A2 (mannosidase alpha class 2A member 2): enables, IEA
- MAN2B2 (mannosidase alpha class 2B member 2): enables, IEA

Further genes annotated to more specific terms (12):
EDEM3, MAN1B1, EDEM1, EDEM2, MANEA, MAN1A2, MAN1C1, MAN2B1, MANBA, MAN2C1, MAN1A1, MANEAL

Identifier: GO:0015923
Parent terms: is a hydrolase activity, hydrolyzing O-glycosyl compounds
Child terms with annotated genes: alpha-mannosidase activity (14); beta-mannosidase activity (1)
